# MYOD1 (myogenic differentiation 1) (part 8 of 9)

Organism: Homo sapiens
Source: GTRD 20.06
Method: at least one ChIP-seq meta-cluster of the factor in the promoter, -1000 to +100 bp from the transcription start site

Bound genes, continued:
RAD54B, RAD54L, RAD9A, RAD9B, RADIL, RAE1, RAET1E-AS1, RAET1G, RAET1K, RAET1L, RAF1, RAG1, RAG2, RAI1, RAI14, RAI2, RALA, RALB, RALBP1, RALGAPA1, RALGAPA2, RALGAPB, RALGDS, RALGPS1, RALGPS2,
RALY, RALYL, RAMAC, RAMP1, RAMP2, RAMP2-AS1, RAN, RANBP1, RANBP10, RANBP17, RANBP2, RANBP3, RANBP3-DT, RANBP3L, RANBP6, RANBP9, RANGAP1, RANGRF, RAP1A, RAP1B, RAP1GAP, RAP1GAP2, RAP1GDS1, RAP2A, RAP2C,
RAP2C-AS1, RAPGEF1, RAPGEF2, RAPGEF3, RAPGEF4, RAPGEF5, RAPGEF6, RAPGEFL1, RAPH1, RAPSN, RARA, RARA-AS1, RARG, RARRES1, RARS1, RARS2, RASA1, RASA2, RASA3, RASA4, RASAL1, RASAL2, RASAL2-AS1, RASD1, RASD2,
RASGEF1A, RASGEF1B, RASGEF1C, RASGRF1, RASGRF2, RASGRP1, RASGRP2, RASGRP3, RASGRP4, RASIP1, RASL10B, RASL11A, RASL11B, RASSF1, RASSF1-AS1, RASSF2, RASSF3, RASSF4, RASSF5, RASSF6, RASSF7, RASSF8, RASSF8-AS1, RAVER1, RAVER2,
RAX, RAX2, RB1, RB1-DT, RB1CC1, RBAK, RBAK-RBAKDN, RBAKDN, RBBP4, RBBP5, RBBP6, RBBP7, RBBP8, RBBP8NL, RBBP9, RBCK1, RBFA, RBFADN, RBFOX1, RBFOX2, RBFOX3, RBIS, RBKS, RBL1, RBL2,
RBM10, RBM11, RBM12, RBM12B, RBM12B-DT, RBM14, RBM14-RBM4, RBM15, RBM15-AS1, RBM15B, RBM17, RBM18, RBM19, RBM20, RBM22, RBM23, RBM24, RBM25, RBM26, RBM26-AS1, RBM27, RBM27-POU4F3, RBM28, RBM3, RBM33,
RBM33-DT, RBM34, RBM38, RBM39, RBM4, RBM41, RBM42, RBM43, RBM45, RBM47, RBM48, RBM4B, RBM5, RBM5-AS1, RBM6, RBM7, RBM8A, RBMS1, RBMS3, RBMS3-AS3, RBMX, RBMX2, RBMXL1, RBP1, RBP3,
RBP5, RBP7, RBPJ, RBPJL, RBPMS, RBPMS-AS1, RBSN, RBX1, RC3H1, RC3H1-DT, RC3H2, RCAN1, RCAN2, RCAN2-DT, RCAN3, RCBTB1, RCBTB2, RCC1, RCC2, RCCD1, RCE1, RCHY1, RCL1, RCN1, RCN2,
RCN3, RCOR1, RCOR2, RCOR3, RCSD1, RDH10, RDH10-AS1, RDH11, RDH12, RDH13, RDH14, RDH5, RDM1P5, RDUR, RDX, RDXP1, REC8, RECK, RECQL, RECQL4, RECQL5, REEP1, REEP2, REEP3, REEP4,
REEP5, REEP6, REG4, REL, REL-DT, RELA, RELB, RELCH, RELL1, RELL2, RELN, RELT, REN, REPIN1, REPS1, REPS2, RER1, RERE, RERG, RESF1, RESP18, REST, RET, RETNLB, RETREG1,
RETREG2, RETREG3, RETSAT, REV1, REV3L, REX1BD, REXO1, REXO2, REXO4, REXO5, RF02164, RFC1, RFC2, RFC3, RFC4, RFC5, RFESD, RFFL, RFK, RFKP3, RFNG, RFPL2, RFT1, RFTN1, RFWD3,
RFX1, RFX2, RFX3, RFX4, RFX5, RFX5-AS1, RFX7, RFX8, RFXANK, RFXAP, RGCC, RGL1, RGL2, RGL3, RGL4, RGMA, RGMB, RGMB-AS1, RGP1, RGPD8, RGR, RGS10, RGS11, RGS12, RGS14,
RGS16, RGS17, RGS19, RGS2, RGS20, RGS22, RGS3, RGS4, RGS5, RGS7, RGS8, RGS9, RGS9BP, RGSL1, RHBDD1, RHBDD2, RHBDD3, RHBDF1, RHBDF1P1, RHBDF2, RHBDL1, RHBDL2, RHBG, RHCE, RHCG,
RHEB, RHEBL1, RHNO1, RHOA, RHOB, RHOBTB1, RHOBTB2, RHOBTB2-AS1, RHOBTB3, RHOC, RHOD, RHOF, RHOG, RHOH, RHOJ, RHOQ, RHOQ-AS1, RHOT1, RHOT2, RHOV, RHOXF1P1, RHPN1, RHPN1-AS1, RIBC1, RIBC2,
RIC1, RIC3-DT, RIC8A, RIC8B, RICTOR, RIDA, RIDAP1, RIF1, RIGI, RIIAD1, RILP, RILPL1, RILPL2, RIMKLA, RIMKLB, RIMOC1, RIMS1, RIMS2, RIMS3, RIMS4, RIN1, RIN2, RIN3, RING1, RINL,
RINT1, RIOK1, RIOK2, RIOK3, RIOX1, RIOX2, RIPK1, RIPK2, RIPK4, RIPOR1, RIPOR2, RIPOR3, RIPOR3-AS1, RIPPLY1, RIT1, RITA1, RLF, RLIG1, RLIM, RLIMP1, RMC1, RMDN1, RMDN2, RMDN3, RMI1,
RMI2, RMND1, RMND5B, RMP24, RMP64, RMRP, RMST, RN7SK, RN7SKP11, RN7SKP114, RN7SKP117, RN7SKP128, RN7SKP129, RN7SKP134, RN7SKP14, RN7SKP140, RN7SKP143, RN7SKP152, RN7SKP16, RN7SKP160, RN7SKP168, RN7SKP175, RN7SKP179, RN7SKP187, RN7SKP192,
RN7SKP196, RN7SKP2, RN7SKP206, RN7SKP218, RN7SKP22, RN7SKP225, RN7SKP226, RN7SKP235, RN7SKP253, RN7SKP254, RN7SKP259, RN7SKP266, RN7SKP276, RN7SKP278, RN7SKP284, RN7SKP288, RN7SKP34, RN7SKP49, RN7SKP50, RN7SKP66, RN7SKP81, RN7SKP91, RN7SKP92, RN7SKP98, RN7SL1,
RN7SL104P, RN7SL105P, RN7SL108P, RN7SL126P, RN7SL127P, RN7SL130P, RN7SL134P, RN7SL160P, RN7SL165P, RN7SL167P, RN7SL178P, RN7SL180P, RN7SL181P, RN7SL2, RN7SL200P, RN7SL203P, RN7SL209P, RN7SL254P, RN7SL255P, RN7SL260P, RN7SL271P, RN7SL293P, RN7SL3, RN7SL306P, RN7SL30P,
RN7SL319P, RN7SL336P, RN7SL340P, RN7SL346P, RN7SL36P, RN7SL370P, RN7SL371P, RN7SL391P, RN7SL394P, RN7SL401P, RN7SL413P, RN7SL417P, RN7SL420P, RN7SL431P, RN7SL443P, RN7SL444P, RN7SL44P, RN7SL455P, RN7SL459P, RN7SL471P, RN7SL473P, RN7SL477P, RN7SL484P, RN7SL496P, RN7SL498P,
RN7SL499P, RN7SL504P, RN7SL505P, RN7SL50P, RN7SL519P, RN7SL521P, RN7SL524P, RN7SL525P, RN7SL546P, RN7SL556P, RN7SL559P, RN7SL563P, RN7SL598P, RN7SL612P, RN7SL648P, RN7SL653P, RN7SL65P, RN7SL665P, RN7SL668P, RN7SL680P, RN7SL688P, RN7SL692P, RN7SL724P, RN7SL733P, RN7SL736P,
RN7SL738P, RN7SL749P, RN7SL751P, RN7SL753P, RN7SL774P, RN7SL788P, RN7SL793P, RN7SL794P, RN7SL809P, RN7SL815P, RN7SL817P, RN7SL819P, RN7SL826P, RN7SL832P, RN7SL850P, RN7SL869P, RNA5-8SP4, RNA5S12, RNA5S17, RNA5SP112, RNA5SP122, RNA5SP132, RNA5SP142, RNA5SP146, RNA5SP152,
RNA5SP158, RNA5SP160, RNA5SP174, RNA5SP175, RNA5SP18, RNA5SP180, RNA5SP181, RNA5SP19, RNA5SP190, RNA5SP195, RNA5SP197, RNA5SP206, RNA5SP21, RNA5SP22, RNA5SP224, RNA5SP239, RNA5SP240, RNA5SP241, RNA5SP257, RNA5SP260, RNA5SP282, RNA5SP283, RNA5SP287, RNA5SP293, RNA5SP298,
RNA5SP304, RNA5SP320, RNA5SP321, RNA5SP324, RNA5SP328, RNA5SP330, RNA5SP334, RNA5SP339, RNA5SP351, RNA5SP362, RNA5SP379, RNA5SP390, RNA5SP399, RNA5SP40, RNA5SP404, RNA5SP429, RNA5SP432, RNA5SP44, RNA5SP448, RNA5SP45, RNA5SP456, RNA5SP469, RNA5SP479, RNA5SP481, RNA5SP490,
RNA5SP492, RNA5SP52, RNA5SP531, RNA5SP532, RNA5SP55, RNA5SP79, RNA5SP89, RNA5SP92, RNA5SP94, RNA5SP95, RNASE1, RNASE11, RNASE4, RNASEH1, RNASEH1-DT, RNASEH1P2, RNASEH2A, RNASEH2B, RNASEH2C, RNASEK, RNASEK-C17orf49, RNASEL, RNASET2, RND1, RND2,
RND3, RNF10, RNF103, RNF103-CHMP3, RNF11, RNF111, RNF112, RNF113A, RNF114, RNF115, RNF121, RNF122, RNF123, RNF126, RNF126P1, RNF13, RNF130, RNF135, RNF138, RNF138P2, RNF139, RNF139-DT, RNF14, RNF141, RNF144A,
RNF144B, RNF145, RNF146, RNF149, RNF150, RNF152, RNF157, RNF157-AS1, RNF166, RNF167, RNF168, RNF169, RNF170, RNF175, RNF180, RNF181, RNF182, RNF183, RNF185, RNF186, RNF187, RNF19A, RNF19B, RNF2, RNF20,
RNF207, RNF208, RNF212, RNF213, RNF213-AS1, RNF214, RNF215, RNF216, RNF216P1, RNF217, RNF220, RNF222, RNF223, RNF224, RNF227, RNF24, RNF25, RNF26, RNF31, RNF32, RNF32-DT, RNF34, RNF38, RNF39, RNF4,
RNF40, RNF41, RNF43, RNF44, RNF5, RNF6, RNF7, RNF8, RNFT1, RNFT1-DT, RNFT2, RNH1, RNMT, RNPC3, RNPC3-DT, RNPEP, RNPEPL1, RNPS1, RNU1-1, RNU1-103P, RNU1-123P, RNU1-124P, RNU1-19P, RNU1-2, RNU1-38P,
RNU1-5P, RNU1-7P, RNU1-91P, RNU11, RNU12, RNU2-17P, RNU2-2, RNU2-21P, RNU2-37P, RNU2-41P, RNU2-42P, RNU2-49P, RNU2-50P, RNU2-51P, RNU2-59P, RNU2-63P, RNU4-15P, RNU4-2, RNU4-25P, RNU4-27P, RNU4-29P, RNU4-40P, RNU4-41P, RNU4-47P, RNU4-51P,
RNU4-53P, RNU4-60P, RNU4-63P, RNU4-73P, RNU4-82P, RNU4ATAC, RNU4ATAC11P, RNU5A-1, RNU5A-2P, RNU5A-3P, RNU5A-6P, RNU5A-7P, RNU5A-8P, RNU5D-1, RNU5E-1, RNU5E-6P, RNU5F-1, RNU5F-2P, RNU5F-4P, RNU6-1, RNU6-1009P, RNU6-1013P, RNU6-1028P, RNU6-1031P, RNU6-1034P,
RNU6-1055P, RNU6-1091P, RNU6-1095P, RNU6-1105P, RNU6-1116P, RNU6-1122P, RNU6-1126P, RNU6-1128P, RNU6-112P, RNU6-1143P, RNU6-1160P, RNU6-1170P, RNU6-117P, RNU6-1187P, RNU6-1197P, RNU6-1201P, RNU6-1209P, RNU6-1231P, RNU6-1236P, RNU6-1247P, RNU6-1276P, RNU6-1280P, RNU6-1290P, RNU6-1297P, RNU6-1300P,
RNU6-1314P, RNU6-145P, RNU6-157P, RNU6-169P, RNU6-172P, RNU6-193P, RNU6-19P, RNU6-2, RNU6-205P, RNU6-210P, RNU6-230P, RNU6-242P, RNU6-263P, RNU6-268P, RNU6-283P, RNU6-287P, RNU6-291P, RNU6-295P, RNU6-321P, RNU6-322P, RNU6-336P, RNU6-361P, RNU6-369P, RNU6-387P, RNU6-398P,
RNU6-399P, RNU6-411P, RNU6-430P, RNU6-433P, RNU6-440P, RNU6-44P, RNU6-451P, RNU6-45P, RNU6-466P, RNU6-474P, RNU6-481P, RNU6-494P, RNU6-500P, RNU6-518P, RNU6-529P, RNU6-535P, RNU6-53P, RNU6-545P, RNU6-554P, RNU6-559P, RNU6-563P, RNU6-565P, RNU6-566P, RNU6-601P, RNU6-604P,
RNU6-606P, RNU6-634P, RNU6-65P, RNU6-664P, RNU6-681P, RNU6-7, RNU6-709P, RNU6-710P, RNU6-71P, RNU6-724P, RNU6-742P, RNU6-743P, RNU6-784P, RNU6-786P, RNU6-789P, RNU6-78P, RNU6-797P, RNU6-8, RNU6-807P, RNU6-821P, RNU6-823P, RNU6-831P, RNU6-839P, RNU6-843P, RNU6-851P,
RNU6-863P, RNU6-875P, RNU6-879P, RNU6-883P, RNU6-884P, RNU6-897P, RNU6-89P, RNU6-9, RNU6-908P, RNU6-911P, RNU6-913P, RNU6-921P, RNU6-925P, RNU6-929P, RNU6-92P, RNU6-936P, RNU6-939P, RNU6-951P, RNU6-993P, RNU6ATAC, RNU6ATAC32P, RNU6ATAC7P, RNU7-1, RNU7-103P, RNU7-136P,
RNU7-160P, RNU7-169P, RNU7-27P, RNU7-49P, RNU7-50P, RNU7-55P, RNU7-61P, RNU7-95P, RNU7-96P, RNVU1-14, RNVU1-15, RNVU1-18, RNVU1-19, RNVU1-2, RNVU1-21, RNVU1-22, RNVU1-27, RNVU1-28, RNVU1-2A, RNVU1-3, RNVU1-34, RNVU1-4, RNVU1-6, RNY1, RNY1P1,
RNY1P5, RNY3, RNY3P10, RNY4, RNY4P14, RNY4P25, RNY4P37, RO60, ROBO1, ROBO2, ROBO3, ROBO4, ROCK1, ROCK1P1, ROCK2, ROGDI, ROM1, ROMO1, ROPN1L, ROR1, ROR1-AS1, ROR2, RORA, RORA-AS1, RORB,
RORC, ROSSALIND, RP2, RP9, RP9P, RPA1, RPA2, RPA3, RPAIN, RPAP1, RPAP2, RPAP3, RPE, RPE65, RPEL1, RPF2, RPGR, RPGRIP1, RPGRIP1L, RPH3A, RPH3AL, RPH3AL-AS1, RPIA, RPL10, RPL10A,
RPL10AP11, RPL10P12, RPL11, RPL12, RPL12P12, RPL12P5, RPL12P6, RPL13, RPL13A, RPL13AP21, RPL13P5, RPL14, RPL15, RPL17, RPL17-C18orf32, RPL17P1, RPL17P29, RPL17P39, RPL17P4, RPL18, RPL18A, RPL19, RPL19P17, RPL21, RPL21P11,
RPL21P122, RPL21P126, RPL21P18, RPL21P21, RPL21P25, RPL21P50, RPL21P82, RPL21P87, RPL21P9, RPL21P90, RPL22, RPL22L1, RPL23, RPL23A, RPL23AP21, RPL23AP37, RPL23AP5, RPL23AP51, RPL23AP52, RPL23AP7, RPL23AP79, RPL23AP8, RPL23AP80, RPL23AP82, RPL23AP85,
RPL23AP90, RPL23P3, RPL23P4, RPL23P8, RPL24, RPL24P5, RPL24P8, RPL26, RPL26L1, RPL26L1-AS1, RPL26P13, RPL26P22, RPL26P25, RPL27, RPL27A, RPL27AP3, RPL27AP5, RPL27AP6, RPL27P6, RPL27P8, RPL28, RPL29, RPL29P34, RPL3, RPL30,
RPL31, RPL31P21, RPL31P38, RPL31P5, RPL31P59, RPL31P6, RPL32, RPL32P18, RPL32P22, RPL32P24, RPL32P27, RPL32P3, RPL32P32, RPL34, RPL34-DT, RPL34P18, RPL34P22, RPL34P32, RPL35, RPL35A, RPL35P10, RPL35P3, RPL35P6, RPL36, RPL36A,
RPL36A-HNRNPH2, RPL36AL, RPL36AP14, RPL36AP26, RPL36P17, RPL37, RPL37A, RPL37A-DT, RPL37P10, RPL37P12, RPL37P17, RPL37P6, RPL38, RPL39, RPL39L, RPL39P28, RPL3L, RPL4, RPL41, RPL5, RPL5P14, RPL5P21, RPL5P24, RPL5P28, RPL5P33,
RPL6, RPL6P28, RPL6P4, RPL7, RPL7A, RPL7AP14, RPL7AP26, RPL7AP39, RPL7AP47, RPL7AP52, RPL7AP69, RPL7AP8, RPL7AP9, RPL7L1, RPL7L1P2, RPL7P12, RPL7P25, RPL7P6, RPL8, RPL8P4, RPL9, RPL9P12, RPL9P19, RPL9P24, RPLP0,
RPLP0P10, RPLP0P2, RPLP1, RPLP1P13, RPLP1P3, RPLP2, RPN1, RPN2, RPP14, RPP21, RPP25L, RPP30, RPP38, RPP38-DT, RPP40, RPPH1, RPRD1A, RPRD1B, RPRD2, RPRM, RPRML, RPS10P8, RPS11, RPS12, RPS12P2,
RPS12P6, RPS13, RPS13P1, RPS13P2, RPS13P4, RPS13P8, RPS14, RPS15, RPS15A, RPS15AP23, RPS15AP29, RPS15P9, RPS16, RPS17, RPS17P10, RPS18, RPS18P10, RPS18P7, RPS19, RPS19BP1, RPS19P5, RPS19P7, RPS2, RPS20, RPS20P25,
RPS20P28, RPS20P29, RPS20P31, RPS20P9, RPS21, RPS21-DT, RPS23, RPS24, RPS24P5, RPS24P6, RPS25, RPS26, RPS27, RPS27A, RPS27AP5, RPS27L, RPS27P22, RPS28, RPS29, RPS29P14, RPS29P19, RPS2P32, RPS2P34, RPS2P37, RPS2P46,
RPS2P54, RPS3, RPS3A, RPS3AP25, RPS3AP26, RPS3AP34, RPS3AP37, RPS3AP5, RPS4X, RPS4XP14, RPS4XP16, RPS4XP5, RPS5, RPS5P5, RPS6, RPS6KA1, RPS6KA2, RPS6KA2-IT1, RPS6KA3, RPS6KA4, RPS6KA5, RPS6KA6, RPS6KB1, RPS6KB2, RPS6KL1,
RPS6P11, RPS7, RPS7P1, RPS8, RPS8P4, RPS8P8, RPS9, RPSA, RPSAP25, RPSAP31, RPSAP52, RPSAP54, RPSAP65, RPTOR, RPUSD1, RPUSD2, RPUSD3, RPUSD4, RRAD, RRAGA, RRAGB, RRAGC, RRAGC-DT, RRAGD, RRAS,
RRAS2, RRBP1, RRM1, RRM2, RRM2B, RRM2P2, RRN3, RRN3P1, RRP1, RRP12, RRP15, RRP1B, RRP36, RRP7A, RRP8, RRP9, RRS1, RRS1-DT, RSAD1, RSAD2, RSBN1, RSBN1L, RSF1, RSL1D1, RSL24D1,
RSPH1, RSPH1-DT, RSPH14, RSPH3, RSPH4A, RSPH6A, RSPH9, RSPO1, RSPO2, RSPO3, RSPRY1, RSRC1, RSRC2, RSRP1, RSU1, RTCA, RTCB, RTEL1, RTEL1-TNFRSF6B, RTF1, RTF2, RTKN, RTKN2, RTL10, RTL5,
RTL6, RTL8A, RTL8B, RTL8C, RTL9, RTN1, RTN2, RTN3, RTN4, RTN4IP1, RTN4R, RTP5, RTRAF, RTTN, RUBCN, RUBCNL, RUFY1, RUFY2, RUFY3, RUFY4, RUMY1, RUMY2, RUNDC1, RUNDC3A, RUNDC3B,
RUNX1T1, RUNX2, RUNX3, RUSC1, RUSC1-AS1, RUSC2, RUSF1, RUSF1-DT, RUVBL1, RUVBL1-AS1, RUVBL2, RWDD1, RWDD2A, RWDD2B, RWDD3, RWDD3-DT, RWDD4, RXFP3, RXFP4, RXRA, RXRB, RXRG, RXYLT1, RXYLT1-AS1, RYK,
RYR1, RYR2, RYR3, RYR3-DT, S100A1, S100A10, S100A11, S100A13, S100A14, S100A15A, S100A16, S100A2, S100A3, S100A4, S100A5, S100A6, S100B, S100P, S100PBP, S100Z, S1PR1, S1PR2, S1PR4, S1PR5, SAA1,
SAAL1, SAC3D1, SACK1B, SACK1D, SACK1E, SACK1F, SACK1G, SACK1H, SACM1L, SACS, SACS-AS1, SAE1, SAFB, SAFB2, SAG, SALL1, SALL2, SAMD10, SAMD11, SAMD12, SAMD13, SAMD14, SAMD15, SAMD3, SAMD4A,
SAMD4B, SAMD5, SAMD8, SAMM50, SAMMSON, SAMTOR, SANBR, SAP130, SAP18, SAP25, SAP30, SAP30-DT, SAP30BP, SAP30BP-AS1, SAP30L, SAP30L-AS1, SAPCD1, SAPCD2, SAR1A, SAR1B, SARAF, SARDH, SARM1, SARNP, SARS1,
SARS2, SART1, SART3, SASH1, SASS6, SAT1, SAT1-DT, SAT2, SATB1, SATB2, SATB2-AS1, SAV1, SAXO1, SAXO2, SAXO3, SAXO4, SAXO5, SAXO6, SAYSD1, SBDS, SBDSP1, SBF1, SBF2, SBF2-AS1, SBK1,
SBK2, SBNO1, SBNO1-AS1, SBNO2, SBSPON, SC5D, SCAANT1, SCAF1, SCAF11, SCAF4, SCAF8, SCAI, SCAMP1, SCAMP1-AS1, SCAMP2, SCAMP3, SCAMP4, SCAMP5, SCAND1, SCAND3, SCAND3-AS1, SCAP, SCAPER, SCARA3, SCARA5,
SCARB1, SCARB2, SCARF1, SCARNA13, SCARNA16, SCARNA17, SCARNA2, SCARNA7, SCART1, SCAT1, SCAT2, SCAT8, SCCPDH, SCD, SCD5, SCFD1, SCFD2, SCG2, SCGB1A1, SCGB1C1, SCGB1D4, SCGB2B2, SCGN, SCHIP1, SCIMP,
SCIN, SCLT1, SCLY, SCMH1, SCMH1-DT, SCML1, SCML2, SCN1A, SCN1B, SCN3A, SCN3B, SCN4B, SCN5A, SCN7A, SCN8A, SCN9A, SCNN1A, SCNN1D, SCNN1G, SCO1, SCO2, SCOC, SCP2, SCPEP1, SCRIB,
SCRN1, SCRN2, SCRN3, SCRT1, SCTR-AS1, SCUBE1, SCUBE2, SCUBE3, SCX, SCYL1, SCYL2, SCYL2P1, SCYL3, SDAD1, SDAD1P1, SDC1, SDC2, SDC3, SDC4, SDCBP, SDCBP2, SDCCAG8, SDE2, SDF2, SDF2L1,
SDF4, SDHA, SDHAF1, SDHAF2, SDHAF3, SDHAP1, SDHAP2, SDHAP3, SDHAP4, SDHB, SDHC, SDHD, SDK1, SDK2, SDR39U1, SDR42E1, SDSL, SEC11A, SEC11C, SEC13, SEC14L1, SEC14L2, SEC14L4, SEC14L5, SEC14L6,
SEC16A, SEC1P, SEC22A, SEC22B, SEC22C, SEC23A, SEC23A-AS1, SEC23B, SEC23IP, SEC24A, SEC24B, SEC24B-AS1, SEC24C, SEC24D, SEC31A, SEC31B, SEC61A1, SEC61A2, SEC61B, SEC61G, SEC61G-DT, SEC62, SEC63, SECISBP2, SECISBP2L,
SECTM1, SEH1L, SEL1L, SEL1L2, SEL1L3, SELENBP1, SELENOF, SELENOH, SELENOI, SELENOK, SELENOM, SELENON, SELENOO, SELENOOLP, SELENOS, SELENOT, SELENOTP2, SELENOV, SELENOW, SELL, SELPLG, SEM1, SEMA3A, SEMA3B, SEMA3C,
SEMA3D, SEMA3E, SEMA3F, SEMA3G, SEMA4A, SEMA4B, SEMA4C, SEMA4D, SEMA4F, SEMA4G, SEMA5A, SEMA5B, SEMA6A, SEMA6B, SEMA6C, SEMA6D, SEMA7A, SEMG1, SENP1, SENP2, SENP3, SENP5, SENP6, SENP7, SENP8,
SEPHS1, SEPHS2, SEPSECS, SEPTIN1, SEPTIN10, SEPTIN11, SEPTIN14, SEPTIN2, SEPTIN3, SEPTIN4, SEPTIN5, SEPTIN7, SEPTIN7-DT, SEPTIN7P1, SEPTIN7P13, SEPTIN7P2, SEPTIN7P6, SEPTIN7P9, SEPTIN8, SEPTIN9, SEPTIN9-DT, SERAC1, SERBP1, SERF2, SERGEF,
SERHL2, SERINC1, SERINC2, SERINC3, SERINC4, SERINC5, SERP1, SERP2, SERPINA5, SERPINB1, SERPINB10, SERPINB6, SERPINB7, SERPINB8, SERPINB9, SERPINE1, SERPINE2, SERPINF1, SERPING1, SERPINH1, SERPINI1, SERTAD1, SERTAD2, SERTAD3, SERTAD3-AS1,
SERTAD4, SERTM1, SESN1, SESN2, SESN3, SESTD1, SET, SETBP1, SETD1A, SETD1B, SETD2, SETD3, SETD4, SETD5, SETD6, SETD9, SETDB1, SETDB2, SETMAR, SETX, SEZ6, SEZ6L, SEZ6L2, SF1, SF3A1,
SF3A2, SF3A3, SF3A3P1, SF3B1, SF3B2, SF3B3, SF3B4, SF3B5, SF3B6, SFI1, SFMBT1, SFMBT2, SFN, SFPQ, SFR1, SFRP1, SFRP4, SFSWAP, SFT2D1, SFT2D2, SFT2D3, SFTA1P, SFTA2, SFTPA1, SFTPA2,
SFTPB, SFTPC, SFTPD, SFXN1, SFXN2, SFXN3, SFXN4, SFXN5, SGCA, SGCB, SGCD, SGCE, SGCG, SGF29, SGIP1, SGK1, SGK2, SGK3, SGMS1, SGMS2, SGO1, SGO2, SGPL1, SGPP1, SGPP2,
SGSH, SGSM1, SGSM2, SGSM3, SGTA, SGTB, SH2B1, SH2B2, SH2B3, SH2D1B, SH2D2A, SH2D3A, SH2D3C, SH2D4A, SH2D4B, SH2D5, SH2D6, SH2D7, SH3BGR, SH3BGRL, SH3BGRL2, SH3BGRL3, SH3BP1, SH3BP2, SH3BP4,
SH3BP5, SH3BP5-AS1, SH3BP5L, SH3D19, SH3GL1, SH3GL2, SH3GL3, SH3GLB1, SH3GLB2, SH3KBP1, SH3PXD2A, SH3PXD2A-AS1, SH3PXD2B, SH3RF1, SH3RF2, SH3RF3, SH3TC1, SH3TC2, SH3TC2-DT, SH3YL1, SHANK1, SHANK2, SHANK2-AS1, SHARPIN, SHB,
SHBG, SHC1, SHC2, SHC3, SHC4, SHCBP1, SHD, SHE, SHF, SHFL, SHH, SHISA2, SHISA4, SHISA5, SHISA7, SHISA8, SHISA9, SHISAL2A, SHKBP1, SHLD1, SHLD2, SHLD3, SHMT1, SHMT2, SHOC1,
SHOC2, SHOX2, SHPK, SHPRH, SHQ1, SHROOM2, SHROOM3, SHTN1, SIAE, SIAH1, SIAH2, SIDT1, SIDT2, SIGIRR, SIGLEC1, SIGLEC15, SIGLEC16, SIGMAR1, SIK2, SIK3, SIKE1, SIL1, SIM1, SIM2, SIMC1,
SIN3A, SIN3B, SINHCAF, SIPA1, SIPA1L1, SIPA1L1-AS1, SIPA1L2, SIPA1L3, SIRAL1, SIRAL2, SIRLNT, SIRPA, SIRPB2, SIRT1, SIRT2, SIRT3, SIRT4, SIRT5, SIRT6, SIRT7, SIVA1, SIX1, SIX2, SIX3-AS1, SIX4,
SIX5, SIX6, SKA1, SKA2, SKA3, SKAP2, SKI, SKIC2, SKIC3, SKIC8, SKIDA1, SKIL, SKOR1, SKOR1-AS1, SKP1, SKP1P4, SKP2, SLA, SLA2, SLAIN1, SLAIN2, SLBP, SLC10A3, SLC10A4, SLC10A7,
SLC11A1, SLC11A2, SLC12A2, SLC12A2-DT, SLC12A3, SLC12A4, SLC12A5, SLC12A5-AS1, SLC12A6, SLC12A7, SLC12A8, SLC12A9, SLC12A9-AS1, SLC13A2, SLC13A3, SLC13A4, SLC13A5, SLC14A1, SLC14A2, SLC15A1, SLC15A2, SLC15A3, SLC15A4, SLC16A1, SLC16A10,
SLC16A11, SLC16A14, SLC16A2, SLC16A3, SLC16A4, SLC16A5, SLC16A6, SLC16A7, SLC16A9, SLC17A5, SLC17A6, SLC17A7, SLC17A8, SLC17A9, SLC18A1, SLC18B1, SLC19A1, SLC19A2, SLC19A3, SLC1A1, SLC1A2, SLC1A2-AS1, SLC1A3, SLC1A4, SLC1A5,
SLC20A1, SLC20A2, SLC22A11, SLC22A15, SLC22A16, SLC22A17, SLC22A2, SLC22A20P, SLC22A23, SLC22A24, SLC22A31, SLC22A4, SLC22A5, SLC23A2, SLC24A1, SLC24A3, SLC24A3-AS1, SLC25A1, SLC25A10, SLC25A11, SLC25A12, SLC25A13, SLC25A14, SLC25A15, SLC25A16,
SLC25A17, SLC25A18, SLC25A19, SLC25A20, SLC25A21, SLC25A22, SLC25A23, SLC25A24, SLC25A25, SLC25A26, SLC25A27, SLC25A28, SLC25A29, SLC25A3, SLC25A30, SLC25A32, SLC25A33, SLC25A34, SLC25A35, SLC25A36, SLC25A37, SLC25A38, SLC25A39, SLC25A4, SLC25A40,
SLC25A42, SLC25A43, SLC25A44, SLC25A45, SLC25A46, SLC25A48, SLC25A5, SLC25A5-AS1, SLC25A51, SLC25A5P5, SLC25A6, SLC25A6P3, SLC25A6P6, SLC26A1, SLC26A11, SLC26A2, SLC26A4, SLC26A5, SLC26A6, SLC26A7, SLC27A1, SLC27A2, SLC27A3, SLC27A4, SLC27A5,
SLC27A6, SLC28A2-AS1, SLC29A1, SLC29A2, SLC29A3, SLC29A4, SLC2A1, SLC2A1-DT, SLC2A10, SLC2A11, SLC2A12, SLC2A13, SLC2A14, SLC2A4, SLC2A4RG, SLC2A5, SLC2A6, SLC2A8, SLC2A9, SLC30A1, SLC30A3, SLC30A4, SLC30A5, SLC30A6, SLC30A6-DT,
SLC30A7, SLC30A8, SLC30A9, SLC31A1, SLC31A2, SLC32A1, SLC33A1, SLC33A2, SLC34A1, SLC34A2, SLC35A1, SLC35A2, SLC35A3, SLC35A4, SLC35A5, SLC35B1, SLC35B2, SLC35B3, SLC35B4, SLC35C1, SLC35D1, SLC35D2, SLC35D3, SLC35D4, SLC35E1,
SLC35E2B, SLC35E3, SLC35E4, SLC35F1, SLC35F2, SLC35F3, SLC35F5, SLC35F6, SLC35G1, SLC35G2, SLC35G6, SLC35H1, SLC36A1, SLC36A4, SLC37A1, SLC37A2, SLC37A3, SLC37A4, SLC38A1, SLC38A10, SLC38A11, SLC38A12, SLC38A2, SLC38A2-AS1, SLC38A3,
SLC38A4, SLC38A4-AS1, SLC38A5, SLC38A6, SLC38A7, SLC38A8, SLC38A9, SLC39A1, SLC39A10, SLC39A11, SLC39A13, SLC39A13-AS1, SLC39A14, SLC39A3, SLC39A6, SLC39A7, SLC39A8, SLC39A9, SLC3A2, SLC40A1, SLC41A1, SLC41A2, SLC41A3, SLC43A1, SLC43A2,
SLC43A3, SLC44A1, SLC44A2, SLC44A3, SLC44A3-AS1, SLC44A4, SLC45A2, SLC45A3, SLC45A4, SLC46A1, SLC46A2, SLC46A3, SLC47A2, SLC48A1, SLC49A3, SLC49A4, SLC4A1, SLC4A10, SLC4A11, SLC4A1AP, SLC4A2, SLC4A3, SLC4A4, SLC4A5, SLC4A7,
SLC4A8, SLC4A8-AS1, SLC50A1, SLC51A, SLC51B, SLC52A2, SLC52A3, SLC5A1, SLC5A10, SLC5A2, SLC5A3, SLC5A4-AS1, SLC5A5, SLC5A6, SLC60A1, SLC60A2, SLC60A2-DT, SLC61A1, SLC66A1, SLC66A1LP, SLC66A2, SLC66A3, SLC67A1, SLC67A1-AS, SLC67A2,
SLC68A1, SLC6A1, SLC6A11, SLC6A12, SLC6A13, SLC6A14P3, SLC6A15, SLC6A20, SLC6A3, SLC6A4, SLC6A6, SLC6A7, SLC6A8, SLC71A1, SLC71A2, SLC71A3P, SLC75A1, SLC7A1, SLC7A11, SLC7A11-AS1, SLC7A2, SLC7A4, SLC7A5, SLC7A5P1, SLC7A6,
SLC7A6OS, SLC7A7, SLC7A8, SLC7A9, SLC8A1, SLC8A2, SLC8A3, SLC8B1, SLC9A1, SLC9A2, SLC9A3, SLC9A5, SLC9A6, SLC9A7, SLC9A7P1, SLC9A8, SLC9B1, SLC9B2, SLC9D1, SLCO1C1, SLCO2A1, SLCO2B1, SLCO3A1, SLCO4A1, SLCO4A1-AS1,
SLCO4C1, SLCO5A1, SLCO5A1-AS1, SLCO6A1, SLEAR, SLF1, SLF2, SLFN11, SLFN12, SLFN13, SLFN5, SLFNL1, SLIRP, SLIRP-OT1, SLIT2, SLIT3, SLITRK3, SLK, SLMAP, SLN, SLPI, SLTM, SLU7, SLURP1, SLX4,
SLX4IP, SLX9, SMAD1, SMAD1-AS2, SMAD2, SMAD3, SMAD3-AS1, SMAD4, SMAD5, SMAD6, SMAD7, SMAD9, SMAGP, SMAP1, SMAP2, SMARCA1, SMARCA2, SMARCA4, SMARCA5, SMARCAD1, SMARCAD1-DT, SMARCAL1, SMARCB1, SMARCC1, SMARCC2,
SMARCD1, SMARCD2, SMARCD3, SMARCE1, SMBD1P, SMC1A, SMC1B, SMC2, SMC3, SMC4, SMC5, SMC6, SMCHD1, SMCO2, SMCO4, SMCR5, SMCR8, SMDT1, SMG1, SMG1P1, SMG1P3, SMG1P5, SMG1P7, SMG5, SMG6,
SMG7, SMG7-AS1, SMG8, SMG9, SMIM10L1, SMIM10L2B, SMIM12, SMIM13, SMIM14, SMIM14-DT, SMIM15, SMIM18, SMIM19, SMIM2-AS1, SMIM23, SMIM26, SMIM28, SMIM29, SMIM30, SMIM32, SMIM36, SMIM43, SMIM5, SMIM7, SMKR1,
SMNDC1, SMO, SMOC1, SMOX, SMPD1, SMPD2, SMPD3, SMPD4, SMPD4BP, SMPD4P1, SMPDL3A, SMPDL3B, SMPX, SMS, SMTN, SMTNL2, SMU1, SMUG1, SMURF1, SMURF2, SMYD1, SMYD2, SMYD3, SMYD4, SMYD5,
SNAI1, SNAI2, SNAI3, SNAI3-AS1, SNAP23, SNAP25, SNAP25-AS1, SNAP29, SNAP47, SNAP91, SNAPC1, SNAPC2, SNAPC3, SNAPC4, SNAPC5, SNAPIN, SNCA, SNCA-AS1, SNCAIP, SNCB, SNCG, SND1, SNED1, SNF8, SNHG1,
SNHG10, SNHG11, SNHG12, SNHG15, SNHG16, SNHG17, SNHG18, SNHG19, SNHG20, SNHG21, SNHG25, SNHG26, SNHG28, SNHG29, SNHG3, SNHG31, SNHG32, SNHG33, SNHG4, SNHG5, SNHG7, SNHG8, SNIP1, SNN, SNORA13,
SNORA14B, SNORA16A, SNORA17A, SNORA17B, SNORA21, SNORA24, SNORA24B, SNORA26, SNORA44, SNORA48, SNORA50C, SNORA52, SNORA56, SNORA57, SNORA5A, SNORA5C, SNORA60, SNORA64, SNORA66, SNORA70, SNORA70G, SNORA71A, SNORA71D, SNORA72, SNORA73A,
SNORA73B, SNORA74, SNORA74D, SNORA75, SNORA78, SNORA79B, SNORA7A, SNORA80B, SNORA84, SNORA9, SNORC, SNORD101, SNORD104, SNORD105, SNORD112, SNORD114-20, SNORD114-21, SNORD114-5, SNORD116-29, SNORD118, SNORD121A, SNORD12C, SNORD13, SNORD14B, SNORD15A,
SNORD1C, SNORD2, SNORD25, SNORD26, SNORD27, SNORD28B, SNORD32B, SNORD37, SNORD42B, SNORD43, SNORD45C, SNORD46, SNORD48, SNORD49A, SNORD50B, SNORD54, SNORD55, SNORD58A, SNORD58B, SNORD59A, SNORD60, SNORD65, SNORD65C, SNORD83B, SNORD84,
SNORD93, SNORD94, SNORD95, SNORD96A, SNORD99, SNPH, SNRK, SNRNP200, SNRNP25, SNRNP27, SNRNP35, SNRNP40, SNRNP48, SNRNP70, SNRPA, SNRPA1, SNRPA1-DT, SNRPB, SNRPB2, SNRPC, SNRPD1, SNRPD2, SNRPD3, SNRPE, SNRPEP8,
SNRPF, SNRPF-DT, SNRPG, SNRPN, SNTA1, SNTB1, SNTB2, SNTG1, SNTG2, SNU13, SNUPN, SNURF, SNW1, SNX1, SNX10, SNX10-AS1, SNX11, SNX12, SNX13, SNX14, SNX15, SNX16, SNX17, SNX18, SNX18P2,
SNX19, SNX2, SNX21, SNX22, SNX24, SNX25, SNX25P1, SNX27, SNX29, SNX3, SNX30, SNX30-DT, SNX31, SNX32, SNX33, SNX4, SNX5, SNX6, SNX7, SNX8, SNX9, SNX9-AS1, SOAT1, SOCS1, SOCS2,
SOCS2-AS1, SOCS3, SOCS3-DT, SOCS4, SOCS5, SOCS5P2, SOCS5P4, SOCS6, SOCS7, SOD1, SOD2, SOD3, SON, SORBS1, SORBS2, SORBS2-AS1, SORBS3, SORCS1, SORCS2, SORCS3, SORD, SORL1, SORT1, SOS1, SOS2,
SOWAHA, SOWAHB, SOWAHC, SOX1, SOX11, SOX12, SOX13, SOX15, SOX2-OT, SOX21, SOX30, SOX5, SOX6, SOX7, SOX7-AS1, SOX8, SOX9, SOX9-AS1, SP1, SP100, SP110, SP140L, SP2, SP3, SP4,
SP7, SP8, SP9, SPA17, SPAAR, SPACA3, SPACA5, SPACA6, SPACA9, SPAG1, SPAG16, SPAG17, SPAG4, SPAG5, SPAG6, SPAG7, SPAG8, SPAG9, SPANXB1, SPARC, SPARCL1, SPART, SPART-AS1, SPAST, SPATA1,
SPATA12, SPATA13, SPATA17, SPATA18, SPATA2, SPATA20, SPATA22, SPATA24, SPATA2L, SPATA31D5P, SPATA31F1, SPATA31G1, SPATA32, SPATA33, SPATA4, SPATA41, SPATA6, SPATA6L, SPATA7, SPATC1L, SPATS1, SPATS2, SPATS2L, SPC24, SPC25,
SPCS1, SPCS2, SPCS3, SPCS3-AS1, SPDL1, SPDYA, SPDYC, SPECC1, SPECC1-DT, SPECC1L, SPECC1L-ADORA2A, SPECC1P2, SPEF1, SPEF2, SPEG, SPEN, SPEN-AS1, SPESP1, SPG11, SPG21, SPHK1, SPHK2, SPHKAP, SPIB, SPICE1,
SPIDR, SPIN1, SPIN2B, SPIN3, SPIN4, SPINDOC, SPINK2, SPINT1, SPINT1-AS1, SPINT2, SPIRE1, SPIRE2, SPMAP2L, SPMIP10, SPMIP3, SPMIP4, SPMIP5, SPMIP8, SPN, SPNS1, SPNS2, SPNS3, SPOCD1, SPOCK1, SPOCK2,
SPOCK3, SPON2, SPOP, SPOPL, SPOUT1, SPP1, SPPL2A, SPPL2B, SPPL3, SPRED1, SPRED2, SPRED3, SPRING1, SPRR2D, SPRTN, SPRY1, SPRY2, SPRY4, SPRYD3, SPRYD4, SPRYD7, SPRYD7P1, SPSB1, SPSB3, SPSB4,
SPTAN1, SPTB, SPTBN1, SPTBN4, SPTBN5, SPTLC1, SPTLC2, SPTSSA, SPTSSB, SPTY2D1, SPX, SQLE, SQLE-DT, SQOR, SQSTM1, SRA1, SRBD1, SRC, SRCAP, SRCAP-AS1, SRCIN1, SRD5A1, SRD5A2, SRD5A3, SRD5A3-AS1,
SREBF1, SREBF2, SREK1, SREK1IP1, SRFBP1, SRGAP1, SRGAP2, SRGAP2-AS1, SRGAP2C, SRGAP3, SRGAP3-AS4, SRI, SRL, SRM, SRMS, SRP14, SRP14-DT, SRP14P3, SRP19, SRP54, SRP68, SRP68P1, SRP72, SRP72P2, SRP9,
SRPK1, SRPK2, SRPK3, SRPRA, SRPRB, SRR, SRRD, SRRM1, SRRM2, SRRM2-AS1, SRRM3, SRRM5, SRRT, SRSF1, SRSF10, SRSF11, SRSF12, SRSF2, SRSF3, SRSF4, SRSF5, SRSF6, SRSF7, SRSF8, SRSF9,
SRXN1, SS18, SS18L1, SS18L2, SSB, SSBP1, SSBP2, SSBP3, SSBP3P5, SSBP4, SSC4D, SSC5D, SSH1, SSH2, SSH3, SSMEM1, SSNA1, SSPN, SSPN-AS1, SSPOP, SSR1, SSR1P2, SSR2, SSR3, SSR4,
SSR4P1, SSRP1, SSTR2, SSTR3, SSTR5, SSTR5-AS1, SSU72, SSU72-AS1, SSUH2, SSX2IP, ST13, ST13P12, ST13P20, ST18, ST20, ST20-MTHFS, ST3GAL1, ST3GAL2, ST3GAL3, ST3GAL4, ST3GAL5, ST3GAL6, ST6GAL1, ST6GAL2, ST6GALNAC2,
ST6GALNAC3, ST6GALNAC4, ST6GALNAC5, ST6GALNAC6, ST6GALNAC6-1, ST7-AS1, ST7-OT4, ST7L, ST8SIA1, ST8SIA2, ST8SIA3, ST8SIA5, ST8SIA5-DT, ST8SIA6, STAB1, STAB2, STAC, STAC3, STAG1, STAG1-DT, STAG2, STAG3, STAG3L3, STAG3L4, STAG3L5P,
STAM, STAM-DT, STAM2, STAMBP, STAMBPL1, STAP2, STAR, STARD10, STARD13, STARD13-AS, STARD3, STARD3NL, STARD4, STARD4-AS1, STARD5, STARD6, STARD7, STARD8, STARD9, STAT1, STAT2, STAT3, STAT4, STAT4-AS1, STAT5A,
STAT5B, STAT6, STAU1, STAU2, STBD1, STC1, STC2, STEAP1, STEAP2, STEAP2-AS1, STEAP3, STEAP4, STEEP1, STIL, STIM1, STIM1-AS1, STIM2, STIM2-AS1, STIMATE, STIMATE-MUSTN1, STING1, STIP1, STK10, STK11, STK11IP,
STK16, STK17A, STK17B, STK24, STK25, STK26, STK3, STK31, STK32A, STK32B, STK32C, STK33, STK35, STK36, STK38, STK38L, STK4, STK4-DT, STK40, STKLD1, STMN1, STMN3, STMND1, STMP1, STN1
